Dmel\CG2202 (uncharacterized protein)
Drosophila melanogaster, TFLink, small- and large-scale evidence

Targets (5):
Alg3, CG8079, GstE13, l(2)not2, mRpL41
